# sized

Organism: Homo sapiens
Source: Harmonizome dataset GeneRIF Biological Term Annotations
Set type: biological term
Association: gene-biological term associations from literature-supported statements describing functions of genes
Measurement: association by literature curation

Genes (14):
CCL5 CTBS SCNN1B PCA3 FMR1 AICDA SACS MYT1L FGF2 WAS FTO FHIT IL32 APOB
